regulation of eating behavior (GO:1903998)
Caenorhabditis elegans, WormEnrichr library GO Biological Process GeneRIF

Set type: genes linked to the term through PubMed papers that mention both

Genes (29):
- egl-4 (cGMP-dependent protein kinase;cGMP-dependent protein kinase egl-4)
- aho-3 (Alpha/beta hydrolase domain-containing protein aho-3)
- npr-22 (Neuropeptide receptor 22)
- srh-234 (Serpentine Receptor, class H)
- atgl-1 (PNPLA domain-containing protein;Patatin-like phospholipase domain-containing protein atgl-1)
- ser-1 (G-protein coupled receptors family 1 profile domain-containing protein)
- lid-1 (AB hydrolase-1 domain-containing protein;Abhydrolase domain-containing protein lid-1)
- apn-1 (Apurinic-apyrimidinic endonuclease)
- elc-2 (Elongin-C)
- tyra-3 (G-protein coupled receptors family 1 profile domain-containing protein)
- daf-2 (Insulin-like receptor subunit beta;Protein kinase domain-containing protein;receptor protein-tyrosine kinase)
- vhl-1 (von Hippel-Lindau tumor suppressor homolog)
- mdt-15 (Mediator of RNA polymerase II transcription subunit 15)
- cgt-2 (Ceramide glucosyltransferase 2)
- lury-1 (LURY-1-2)
- hsf-1 (Heat shock transcription factor hsf-1)
- nlp-22 (Neuropeptide-Like Protein)
- nhr-49 (NR LBD domain-containing protein;Nuclear hormone receptor family member nhr-49)
- npr-17 (putative G-protein coupled receptor C06G4.5)
- daf-16 (Forkhead box protein O)
- aak-2 (5'-AMP-activated protein kinase catalytic subunit alpha-2)
- slo-1 (BK channel;Calcium-activated potassium channel slo-1)
- cgt-1 (Ceramide glucosyltransferase 1)
- drsh-1 (Ribonuclease 3)
- cah-4 (Alpha-carbonic anhydrase domain-containing protein)
- rheb-1 (GTP-binding protein Rheb homolog 1)
- cgt-3 (Ceramide glucosyltransferase 3)
- npr-1 (Neuropeptide receptor npr-1)
- vav-1 (Protein vav;Protein vav-1)
